DOXEPIN
Homo sapiens, Enrichr library DGIdb Drug Targets 2024

Set type: protein targets of a drug or compound
Resource: https://dgidb.org/

Genes (37):
- ABCB1 (ATP binding cassette subfamily B member 1)
- ADGRL3 (adhesion G protein-coupled receptor L3)
- AKT1 (AKT serine/threonine kinase 1)
- BDNF (brain derived neurotrophic factor)
- CACNG2 (calcium voltage-gated channel auxiliary subunit gamma 2)
- CES1 (carboxylesterase 1)
- CHRM1 (cholinergic receptor muscarinic 1)
- CHRM2 (cholinergic receptor muscarinic 2)
- CHRM3 (cholinergic receptor muscarinic 3)
- CHRM4 (cholinergic receptor muscarinic 4)
- CHRM5 (cholinergic receptor muscarinic 5)
- COMT (catechol-O-methyltransferase)
- CRHR1 (corticotropin releasing hormone receptor 1)
- CYP1A2 (cytochrome P450 family 1 subfamily A member 2)
- CYP2C19 (cytochrome P450 family 2 subfamily C member 19)
- CYP2C9 (cytochrome P450 family 2 subfamily C member 9)
- CYP3A4 (cytochrome P450 family 3 subfamily A member 4)
- DDIT4 (DNA damage inducible transcript 4)
- DRD3 (dopamine receptor D3)
- EPHX1 (epoxide hydrolase 1)
- FCHSD1 (FCH and double SH3 domains 1)
- GRIK2 (glutamate ionotropic receptor kainate type subunit 2)
- GRIK4 (glutamate ionotropic receptor kainate type subunit 4)
- HLA-A (major histocompatibility complex, class I, A)
- HRH1 (histamine receptor H1)
- HRH2 (histamine receptor H2)
- HTR1A (5-hydroxytryptamine receptor 1A)
- HTR2A (5-hydroxytryptamine receptor 2A)
- HTR2B (5-hydroxytryptamine receptor 2B)
- HTR2C (5-hydroxytryptamine receptor 2C)
- KCNH2 (potassium voltage-gated channel subfamily H member 2)
- NEFM (neurofilament medium chain)
- OPRM1 (opioid receptor mu 1)
- RGS4 (regulator of G protein signaling 4)
- RPTOR (regulatory associated protein of MTOR complex 1)
- SLC6A2 (solute carrier family 6 member 2)
- SLC6A4 (solute carrier family 6 member 4)
